PROX2 (prospero homeobox 2)
Homo sapiens, ChEA3 tissue library, retina

Content: genes co-expressed with the factor in samples of this tissue

Co-expressed genes (300):
SLC10A1, RP5-1021I20.4, RP5-1163L11.2, RP11-586E1.1, PTTG1P1, SHLD2P2, DDX18P1, ZNF485, CTD-2540L5.9, MTATP6P15, RP11-493G17.4, PFN1P2, CTD-2560C21.1, MTCO1P15, GGNBP1, RP11-99A14.1, OSTCP8, RP11-797J4.1, SRMP2, MDN1, GPR18, BRD7P4, RP11-18B3.2, QRSL1P3, EBLN2,
RP1-261D10.1, RP11-406H23.5, MTND1P36, RP11-98L12.2, RPS15AP3, CLDN18, RP11-423F24.3, RCC2P4, RP11-109N23.5, RPL12P24, RP11-506H20.2, RP11-956A19.1, EDDM3CP, RPL7AP2, CTD-2017C7.3, RP11-378J18.6, RP11-1264N5.1, SLC66A2P1, AL162151.3, AIG1P1, PRELID1P3, RP11-308D16.2, RP11-72K17.1, MTCO3P15, FCF1P5,
AC090945.1, MTCO2P15, DDX18P5, TAS2R30, TATDN2P2, CTD-2083E4.5, GJD4, RPA2P1, RPL23AP11, KRT18P7, RP11-216N14.7, RP11-508N12.3, ST13P14, RP11-5A11.2, RP11-351O1.3, RP11-384B12.3, RNF113B, COQ10BP2, RP11-10L12.2, RP11-451O13.1, NDUFAF4P4, FRG1KP, CTD-2302E22.5, AC000367.1, HNRNPMP1,
RP11-21M7.2, RP11-801G16.2, DPRXP1, TAS2R15P, GTF3AP2, HNRNPRP1, PTCD3, CTB-20D2.1, RP11-568G11.4, RP11-5A11.1, RP11-578F21.1, AC243790.1, RP11-573M3.3, ZNF652P1, RP11-819M15.1, PKD2L2, RP11-368P15.2, RP11-809N8.6, RP11-39E3.5, CDCA4P1, RAB5CP1, AC007256.5, RP11-436M15.1, CLDN20, HNRNPCP1,
CTD-2110K23.1, RP1-39G22.4, RP4-814D15.1, RP11-367O10.1, DCAF4L1, CTD-2266L18.1, CYCSP29, FMO8P, SLC25A39P1, AC124312.1, ORC2, RIMKLBP2, HEATR4, MRPL35P3, RP3-348I23.3, DUTP1, RP11-17G11.1, LARP4P, RP11-536L3.4, RP11-345I18.4, GPX2, AKR7A2P1, EFCAB10, SNRPGP1, TAS2R64P,
LAP3P1, ZNF852, ATP8A2P2, RPL23AP17, CTC-422A18.2, XX-CR54.1, KNOP1P2, DCLRE1C, CEP128, ENPP7P4, ZNF695, RP11-173A8.2, GPR52, ADAM20, RPL7L1P12, RPL35AP23, RP11-491H9.3, TFF2, RP11-39E3.4, WDR12, RP11-456J20.1, HSPA8P15, RP11-119H12.4, NANOGP5, CCNL2P1,
RP11-210N13.1, RP11-473O4.1, TAS2R50, ZNF786, RP11-157K17.5, FLVCR1, RPL7P25, MDM4, AC083875.2, PRDX3P4, ETF1P2, RP1-179N16.3, ZMYND19P1, CHCHD4P5, RP1-145M24.1, RP11-500K19.2, AC073410.1, RPS2P41, ALDH7A1P2, RP11-397P13.6, AC104304.4, RP11-456P18.2, HMGB1P14, RP11-211A18.2, SYT16,
RP13-1056D16.2, ZNF239, GVQW1, CBLIF, CRYZP1, LDHAL6FP, ANAPC1, RP11-568G11.5, ZSCAN20, SLC25A6P5, RP11-160A9.3, SYT15, HAUS1P3, FAM217A, AC090625.1, CHMP4BP1, GP6, CCDC138, RP11-87O11.1, MTND2P26, C1GALT1P1, SETP10, RPL39P26, RBM22P4, C6orf163,
RP4-687K1.2, AC073333.1, RP11-1036F1.1, RP11-602M11.4, RP11-456J20.2, RP11-491H9.4, AC092881.1, SLC38A9, RP11-476C8.2, PNPLA1, AC005042.2, RP11-810D13.1, HSPA8P3, ZNF107, RP11-474L11.5, RP4-800M22.4, ZNF736, CTD-2108O9.4, ZBTB8OSP1, RP11-1023L17.1, ITPRIPL1, HUS1, FAM186B, ANAPC10P1, EIF1P1,
RP4-809F4.1, POM121L7P, PPIHP1, KARS1P1, RP11-545M17.2, RP11-2H8.4, CIMIP2C, OSBPL9P5, RP11-224O19.4, NCBP1, RP11-1174L13.2, RP11-731D1.1, RP11-430C7.2, HMGB3P4, RP11-651K21.1, BNIP3P42, SRP72P2, AKR7L, DGKH, RP11-351O1.4, AC006499.1, SCOCP1, AC021876.4, GTF2IP11, TAF9BP1,
RP11-550I15.1, TAS2R18P, ZDHHC23, TDP1, RP11-162G10.1, PRH2, RPL3P4, EMC3-AS1, RP5-1142J19.2, C3orf49, DDX50P1, RP11-662B19.1, MSS51, AURKAP1, ANKRD61, FAM163A, GPATCH2L, CTB-2L9.1, PCDHA9, KIAA0586, AP004290.1, ANGPTL3, POU5F1P4, TPST2P1, RP11-484D2.3,
RP11-261B23.2, AC064850.4, RP5-916O11.3, HLX, RP11-974F13.5, TERB2, RP11-313C15.2, KRT18P31, RP11-406A20.5, RP11-101O6.2, NIPA2P1, NOL9, CICP27, AC073052.1, LEAP2, MROH9, SLC60A2, RP11-124L9.1, TAS2R19, RP3-476K8.4, RP11-526D8.11, TAF2, RP1-66H9.1, TAS2R63P, FARP2
